Kinase: MKNK1 (MAPK interacting serine/threonine kinase 1)
Organism: Homo sapiens
Source: KEA3, prePPI library
Content: binding partners predicted by PrePPI

Interacting proteins (366):
AAK1, ABL2, ACVR1, AGO2, AKT1, AKT2, AKT3, APC, APP, ARAF, ARRB2, ATM, ATXN3, AURKA, BAG3, BAG4, BMX, BOD1L1, BRCA1, BRSK2, BTK, CALR, CAMK1, CAMK1D, CAMK2G,
CAMKK1, CAMKK2, CAMKV, CCNB1, CCND1, CCND3, CD37, CDC16, CDC42BPA, CDC42BPB, CDK10, CDK11A, CDK11B, CDK12, CDK13, CDK2, CDK3, CDK5R1, CDK6, CDK9, CDKL1, CDKL2, CDKL3, CHUK, CILK1,
CIT, CLK2, CLK3, CLK4, COBL, CREBBP, CSF1R, CSK, CSNK1A1, CSNK1A1L, CSNK1D, CSNK1E, CSNK2A1, CSNK2A2, CSNK2A3, CTBP1, CTNNB1, DAPK1, DAPK2, DAPK3, DDAH2, DMPK, DNAJC7, DUSP23, DYRK1A,
DYRK1B, DYRK2, DYRK4, EEF2K, EGFR, EIF2AK1, EIF2AK2, EIF2AK3, EIF2AK4, EIF3B, EIF4E, EIF4E1B, EIF4E2, EIF4EBP1, EIF4G1, EIF4G2, EIF4G3, ELAVL1, EP300, EPB41L5, EPHB6, ERN1, ESR1, FANCA, FES,
FGR, FLNA, FYN, GAK, GOLGA4, GRB2, GRK2, GRK3, GRK4, GRK5, GRK6, GRK7, GSK3A, GSK3B, HCK, HDAC1, HGS, HIPK1, HIPK2, HIPK3, HIPK4, HRAS, HSP90AA1, HSP90AB1, HSPA4,
ID1, IKBKB, ILK, ING5, IRAK1, IRAK2, IRAK3, IRAK4, JAK1, JAK2, JAK3, KALRN, KIF18A, KIF1C, KSR1, LATS1, LATS2, LIMK1, LIMK2, LLGL2, LRRK1, LSM14B, LYN, MADD, MAK,
MAP2K1, MAP2K3, MAP2K5, MAP2K7, MAP3K1, MAP3K11, MAP3K13, MAP3K19, MAP3K2, MAP3K3, MAP3K4, MAP3K5, MAP3K6, MAP3K7, MAP3K8, MAP4K1, MAP4K2, MAP4K4, MAP4K5, MAPK1, MAPK10, MAPK11, MAPK12, MAPK13, MAPK14,
MAPK3, MAPK6, MAPK8, MAPK8IP3, MAPK9, MAPKAPK2, MAPKAPK3, MAPKAPK5, MARK2, MARK3, MARK4, MAST1, MAST2, MAST3, MAST4, MBP, MELK, MERTK, MINK1, MKNK1, MKNK2, MOV10, MSN, MTOR, MYH13,
MYLIP, NCK1, NCK2, NEK3, NEK6, NEK8, NEK9, NRBP1, NRBP2, NUAK1, NUAK2, OXSR1, PA2G4, PAK1, PAK2, PAK3, PAK4, PARD6B, PDGFRA, PDGFRB, PDK1, PDPK1, PDPK2P, PEAK1, PHAX,
PHKG1, PHKG2, PIK3R4, PKN1, PKN2, PKN3, PLA2G4A, PLK1, PLK2, PLK3, PLK4, PML, PPIA, PPP2CA, PRKAA1, PRKAB1, PRKACA, PRKACB, PRKACG, PRKAR1B, PRKAR2A, PRKCA, PRKCB, PRKCD, PRKCE,
PRKCG, PRKCH, PRKCI, PRKCQ, PRKCZ, PRKD1, PRKD2, PRKD3, PRKDC, PRKG2, PRKX, PRKY, PSKH1, PTEN, PTK2, PTK2B, PTK6, PXK, RAB24, RAB5A, RAF1, RCN3, RIOK3, RIPK1, RIPK3,
RNASEH2B, ROCK1, ROCK2, RPL22, RPL23A, RPL27A, RPL5, RPS3, RPS6KA1, RPS6KA2, RPS6KA3, RPS6KA4, RPS6KA6, RPS6KB1, RPS6KB2, RPS6KC1, RPS6KL1, SBK2, SCYL1, SEC24A, SEC24B, SGK3, SHC1, SIK2, SIK3,
SLK, SMAD3, SNRK, SPRY2, SPTAN1, SQSTM1, SRC, SRPK2, STAT1, STAT3, STAT5A, STAT5B, STK11, STK17B, STK24, STK25, STK3, STK31, STK32B, STK32C, STK35, STK36, STK38, STK4, STK40,
STRADA, STRADB, STYK1, SYK, TAOK1, TAOK2, TAOK3, TESK1, TGFBR1, TGFBR2, TLK1, TLK2, TNIK, TNIP2, TNK2, TRAF2, TRAF6, TRIB1, TRIB3, TRIM21, TRIO, TSSK1B, TSSK2, TSSK4, TSSK6,
TTBK2, TUBB, TUBB4A, UBE2D1, UBE2D3, UHMK1, ULK1, ULK2, VRK3, XPO1, YWHAB, YWHAE, YWHAG, YWHAH, YWHAQ, YWHAZ
